# cellular hypotonic response

Organism: Homo sapiens
Source: Harmonizome dataset GO Biological Process Annotations 2015
Set type: biological process

Any process that results in a change in state or activity of a cell (in terms of movement, secretion, enzyme production, gene expression, etc.) as a result of detection of, or exposure to, a hypotonic environment, i.e. an environment with a lower concentration of solutes than the organism or cell. (Gene Ontology, GO_0071476)

Genes (7):
- SLC12A6 (solute carrier family 12 member 6)
- TSPO (translocator protein)
- TRPV4 (transient receptor potential cation channel subfamily V member 4)
- OXSR1 (oxidative stress responsive kinase 1)
- MYLK (myosin light chain kinase)
- CAB39 (calcium binding protein 39)
- STK39 (serine/threonine kinase 39)

Link: http://amigo.geneontology.org/amigo/term/GO:0071476
